Organism: Saccharomyces cerevisiae S288C
Source: Saccharomyces Genome Database phenotype annotations

Genes whose perturbation gives this phenotype (5):
- YRB2 (Yrb2p): null, classical genetics PMID:9636166
- WHI5 (transcriptional repressor WHI5): unspecified, classical genetics, a mutant lacking Cdk1-dependent phosphorylation sites localizes to the nucleus throughout the cell c PMID:38749424; unspecified, classical genetics, a mutant lacking all phosphorylation sites localizes to the nucleus throughout the cell cycle in con PMID:38749424
- CSE1 (importin-alpha export receptor): conditional, classical genetics, permissive temperature (30°C), nuclear export of Kap95p is not affected PMID:9774694
- MSN5 (karyopherin MSN5): null, classical genetics, Whi5p is constitutively nuclear in the null mutant, in contrast to wt where Whi5p is nuclear in G1 a PMID:19172996; null, classical genetics, iron-replete medium, iron-mediated nuclear export is absent PMID:23045394
- SWI6 (transcriptional regulator SWI6): null, classical genetics, Whi5p is constitutively nuclear in the null mutant, in contrast to wt where Whi5p is nuclear in G1 a PMID:19172996

Phenotype: nuclear export: absent
Export of proteins or RNAs from the nucleus.
